Hemiparesis
Homo sapiens, Human Phenotype Ontology gene annotations

Loss of strength in the arm, leg, and sometimes face on one side of the body. Hemiplegia refers to a complete loss of strength, whereas hemiparesis refers to an incomplete loss of strength.

Identifier: HP:0001269
Synonyms: Weakness of one side of body
Parent terms: is a Hemiplegia/hemiparesis
Child terms with annotated genes: Spastic hemiparesis (4)

Genes with this phenotype in their diseases (118):
- HIVEP2 (HIVEP zinc finger 2): intellectual developmental disorder, autosomal dominant 43 (OMIM:616977, 1/5)
- MT-TK (mitochondrially encoded tRNA lysine): MELAS syndrome (OMIM:540000)
- MT-CO1 (mitochondrially encoded cytochrome c oxidase I): MELAS (ORPHA:550, frequent); MELAS syndrome (OMIM:540000)
- TCP1 (t-complex 1): intellectual developmental disorder with polymicrogyria and seizures (OMIM:621021, 1/1)
- FAS (Fas cell surface death receptor): Behçet disease (ORPHA:117, frequent)
- PRORP (protein only RNase P catalytic subunit): combined oxidative phosphorylation deficiency 54 (OMIM:619737, 1/8)
- RHOBTB2 (Rho related BTB domain containing 2): developmental and epileptic encephalopathy, 64 (OMIM:618004, 1/10)
- UBAC2 (UBA domain containing 2): Behçet disease (ORPHA:117, frequent)
- KLRC4 (killer cell lectin like receptor C4): Behçet disease (ORPHA:117, frequent)
- CYP26C1 (cytochrome P450 family 26 subfamily C member 1): Focal facial dermal dysplasia type IV (ORPHA:398189, frequent)
- OAS2 (2'-5'-oligoadenylate synthetase 2): autoimmune interstitial lung, joint, and kidney disease (OMIM:621409, 1/1)
- TBX1 (T-box transcription factor 1): DiGeorge syndrome (OMIM:188400, 5/78)
- NIT1 (nitrilase 1): brain small vessel disease 4 (OMIM:621313, 1/1)
- TTR (transthyretin): amyloidosis, hereditary systemic 1 (OMIM:105210)
- CRELD1 (CRELD disulfide isomerase 1): Jeffries-Lakhani neurodevelopmental syndrome (OMIM:620771, 1/18)
- SMARCAL1 (SNF2 related chromatin remodeling annealing helicase 1): Schimke immuno-osseous dysplasia (ORPHA:1830, occasional)
- TSC2 (TSC complex subunit 2): Focal Cortical Dysplasia of Taylor (OMIM:607341)
- MARK2 (microtubule affinity regulating kinase 2): autosomal dominant intellectual developmental disorder 76 (OMIM:621285, 1/1)
- IFNGR1 (interferon gamma receptor 1): Behçet disease (ORPHA:117, frequent)
- KRAS (KRas proto-oncogene, GTPase): Encephalocraniocutaneous lipomatosis (ORPHA:2396, occasional)
- DLL4 (delta like canonical Notch ligand 4): Adams-Oliver syndrome (ORPHA:974, occasional)
- TSC1 (TSC complex subunit 1): Focal Cortical Dysplasia of Taylor (OMIM:607341)
- SMARCB1 (SWI/SNF related BAF chromatin remodeling complex subunit B1): Meningioma (ORPHA:2495, occasional)
- NF2 (NF2, moesin-ezrin-radixin like (MERLIN) tumor suppressor): Meningioma (ORPHA:2495, occasional); Full NF2-related schwannomatosis (ORPHA:637, occasional)
- ABCD1 (ATP binding cassette subfamily D member 1): X-linked cerebral adrenoleukodystrophy (ORPHA:139396, occasional)
- AMACR (alpha-methylacyl-CoA racemase): alpha-methylacyl-CoA racemase deficiency (OMIM:614307, 1/1)
- MT-CYB (mitochondrially encoded cytochrome b): MELAS syndrome (OMIM:540000)
- OPA1 (OPA1 mitochondrial dynamin like GTPase): Autosomal dominant optic atrophy, classic form (ORPHA:98673, very rare)
- MT-CO3 (mitochondrially encoded cytochrome c oxidase III): MELAS (ORPHA:550, frequent); MELAS syndrome (OMIM:540000)
- AKT3 (AKT serine/threonine kinase 3): Hemimegalencephaly (ORPHA:99802, occasional)
- NOTCH3 (notch receptor 3): cerebral arteriopathy, autosomal dominant, with subcortical infarcts and leukoencephalopathy, type 1 (OMIM:125310, 5/9); autosomal recessive cerebral arteriopathy with subcortical infarcts and leukoencephalopathy 1 (OMIM:621295, 3/13)
- MT-CO2 (mitochondrially encoded cytochrome c oxidase II): MELAS (ORPHA:550, frequent); MELAS syndrome (OMIM:540000)
- IL23R (interleukin 23 receptor): Behçet disease (ORPHA:117, frequent)
- MT-TL2 (mitochondrially encoded tRNA leucine 2 (CUN)): MELAS syndrome (OMIM:540000)
- ANGPTL6 (angiopoietin like 6): Familial cerebral saccular aneurysm (ORPHA:231160, frequent)
- SMARCE1 (SWI/SNF related BAF chromatin remodeling complex subunit E1): Meningioma (ORPHA:2495, occasional)
- IL12A-AS1 (IL12A antisense RNA 1): Behçet disease (ORPHA:117, frequent)
- MT-TV (mitochondrially encoded tRNA valine): MELAS syndrome (OMIM:540000)
- DCC (DCC netrin 1 receptor): gaze palsy, familial horizontal, with progressive scoliosis, 2 (OMIM:617542, 1/4)
- THSD1 (thrombospondin type 1 domain containing 1): Familial cerebral saccular aneurysm (ORPHA:231160, frequent)
- SMO (smoothened, frizzled class receptor): Meningioma (ORPHA:2495, occasional)
- TRAF7 (TNF receptor associated factor 7): Meningioma (ORPHA:2495, occasional)
- AKT1 (AKT serine/threonine kinase 1): Meningioma (ORPHA:2495, occasional)
- BAP1 (BRCA1 associated deubiquitinase 1): Meningioma (ORPHA:2495, occasional)
- SP110 (SP110 nuclear body protein): Hepatic veno-occlusive disease-immunodeficiency syndrome (ORPHA:79124, occasional)
- MT-TQ (mitochondrially encoded tRNA glutamine): MELAS (ORPHA:550, frequent); MELAS syndrome (OMIM:540000)
- C4A (complement C4A (Chido/Rodgers blood group)): Behçet disease (ORPHA:117, frequent)
- SUFU (SUFU negative regulator of hedgehog signaling): Meningioma (ORPHA:2495, occasional)
- AGR2 (anterior gradient 2, protein disulphide isomerase family member): respiratory infections, recurrent, and failure to thrive with or without diarrhea (OMIM:620233, 1/13)
- PLA2G6 (phospholipase A2 group VI): autosomal recessive Parkinson disease 14 (OMIM:612953, 1/2)
- HLA-DQB1 (major histocompatibility complex, class II, DQ beta 1): inherited Creutzfeldt-Jakob disease (OMIM:123400)
- DNM1L (dynamin 1L): Autosomal dominant optic atrophy, classic form (ORPHA:98673, very rare)
- MT-TS1 (mitochondrially encoded tRNA serine 1 (UCN)): MELAS (ORPHA:550, frequent); MELAS syndrome (OMIM:540000)
- TLR3 (toll like receptor 3): immunodeficiency 83, susceptibility to viral infections (OMIM:613002, very rare)
- MT-ND4 (mitochondrially encoded NADH dehydrogenase 4): MELAS (ORPHA:550, frequent)
- HTRA1 (HtrA serine peptidase 1): Cerebral autosomal recessive arteriopathy-subcortical infarcts-leukoencephalopathy (ORPHA:199354, occasional)
- RBPJ (recombination signal binding protein for immunoglobulin kappa J region): Adams-Oliver syndrome (ORPHA:974, occasional)
- TGFBR3 (transforming growth factor beta receptor 3): Familial cerebral saccular aneurysm (ORPHA:231160, frequent)
- GBE1 (1,4-alpha-glucan branching enzyme 1): Adult polyglucosan body disease (ORPHA:206583, very frequent)
- DOCK6 (dedicator of cytokinesis 6): Adams-Oliver syndrome (ORPHA:974, occasional)
- ERAP1 (endoplasmic reticulum aminopeptidase 1): Behçet disease (ORPHA:117, frequent)
- SCN1A (sodium voltage-gated channel alpha subunit 1): Familial or sporadic hemiplegic migraine (ORPHA:569, frequent); migraine, familial hemiplegic, 3 (OMIM:609634)
- MT-TC (mitochondrially encoded tRNA cysteine): MELAS syndrome (OMIM:540000)
- TBC1D24 (TBC1 domain family member 24): Progressive myoclonic epilepsy with dystonia (ORPHA:352596, occasional); developmental and epileptic encephalopathy, 16 (OMIM:615338)
- PIK3CA (phosphatidylinositol-4,5-bisphosphate 3-kinase catalytic subunit alpha): Hemimegalencephaly (ORPHA:99802, occasional); Meningioma (ORPHA:2495, occasional)
- GNAQ (G protein subunit alpha q): Familial multiple nevi flammei (ORPHA:624, occasional)
- NOS3 (nitric oxide synthase 3): Moyamoya Disease 8 (OMIM:621469, 1/1)
- HRAS (HRas proto-oncogene, GTPase): Phakomatosis pigmentokeratotica (ORPHA:2874, very rare)
- STAT4 (signal transducer and activator of transcription 4): Behçet disease (ORPHA:117, frequent)
- ANO1 (anoctamin 1): moyamoya disease 7 (OMIM:620687)
- MEFV (MEFV innate immunity regulator, pyrin): Behçet disease (ORPHA:117, frequent)
- TPP2 (tripeptidyl peptidase 2): Autoimmune hemolytic anemia-autoimmune thrombocytopenia-primary immunodeficiency syndrome due to TPP2 deficiency (ORPHA:444463, frequent)
- COL3A1 (collagen type III alpha 1 chain): Familial cerebral saccular aneurysm (ORPHA:231160, frequent)
- CCR1 (C-C motif chemokine receptor 1): Behçet disease (ORPHA:117, frequent)
- PPIB (peptidylprolyl isomerase B): Autosomal dominant optic atrophy, classic form (ORPHA:98673, very rare)
- MT-TH (mitochondrially encoded tRNA histidine): MELAS (ORPHA:550, frequent); MELAS syndrome (OMIM:540000)
- CFHR3 (complement factor H related 3): hemolytic uremic syndrome, atypical, susceptibility to, 1 (OMIM:235400)
- CNKSR2 (connector enhancer of kinase suppressor of Ras 2): intellectual developmental disorder, X-linked, syndromic, Houge type (OMIM:301008, 1/1)
- MT-TS2 (mitochondrially encoded tRNA serine 2 (AGU/C)): MELAS (ORPHA:550, frequent); MELAS syndrome (OMIM:540000)
- GUCY1A1 (guanylate cyclase 1 soluble subunit alpha 1): Moyamoya disease with early-onset achalasia (OMIM:615750, 4/9)
- MT-ND5 (mitochondrially encoded NADH dehydrogenase 5): MELAS (ORPHA:550, frequent); MELAS syndrome (OMIM:540000)
- IL12A (interleukin 12A): Behçet disease (ORPHA:117, frequent)
- TUBB2B (tubulin beta 2B class IIb): Polymicrogyria due to TUBB2B mutation (ORPHA:300573, frequent); complex cortical dysplasia with other brain malformations 7 (OMIM:610031)
- TBK1 (TANK binding kinase 1): encephalopathy, acute, infection-induced (herpes-specific), susceptibility to, 8 (OMIM:617900)
- SLC2A1 (solute carrier family 2 member 1): encephalopathy due to GLUT1 deficiency (OMIM:606777); Classic glucose transporter type 1 deficiency syndrome (ORPHA:71277, frequent)
- WDR62 (WD repeat domain 62): microcephaly 2, primary, autosomal recessive, with or without cortical malformations (OMIM:604317)
- ATP1A2 (ATPase Na+/K+ transporting subunit alpha 2): Familial or sporadic hemiplegic migraine (ORPHA:569, frequent); migraine, familial hemiplegic, 2 (OMIM:602481, 8/8)
- HLA-B (major histocompatibility complex, class I, B): Behçet disease (ORPHA:117, frequent)
- ARHGAP31 (Rho GTPase activating protein 31): Adams-Oliver syndrome (ORPHA:974, occasional)
- SPOP (speckle type BTB/POZ protein): Nabais Sa-de Vries Syndrome, Type 2 (OMIM:618829, 1/5)
- CFH (complement factor H): hemolytic uremic syndrome, atypical, susceptibility to, 1 (OMIM:235400)
- PRRT2 (proline rich transmembrane protein 2): Familial or sporadic hemiplegic migraine (ORPHA:569, frequent)
- MAN2B2 (mannosidase alpha class 2B member 2): Congenital disorder of glycosylation, type 1EE (OMIM:621140, 1/1)
- MTOR (mechanistic target of rapamycin kinase): Hemimegalencephaly (ORPHA:99802, occasional); Focal Cortical Dysplasia of Taylor (OMIM:607341)
- NOTCH1 (notch receptor 1): Adams-Oliver syndrome (ORPHA:974, occasional)
- CACNA1A (calcium voltage-gated channel subunit alpha1 A): Familial or sporadic hemiplegic migraine (ORPHA:569, frequent); migraine, familial hemiplegic, 1 (OMIM:141500)
- UNC13A (unc-13 homolog A): neurodevelopmental disorder with speech delay, movement abnormalities, and seizures (OMIM:621456, 1/1)
- EOGT (EGF domain specific O-linked N-acetylglucosamine transferase): Adams-Oliver syndrome (ORPHA:974, occasional)
- PRNP (prion protein (Kanno blood group)): inherited Creutzfeldt-Jakob disease (OMIM:123400)
- IL10 (interleukin 10): Behçet disease (ORPHA:117, frequent)
- CFHR1 (complement factor H related 1): hemolytic uremic syndrome, atypical, susceptibility to, 1 (OMIM:235400)
- TERT (telomerase reverse transcriptase): Meningioma (ORPHA:2495, occasional)
- SLC1A3 (solute carrier family 1 member 3): episodic ataxia type 6 (OMIM:612656, 1/1)
- ADA2 (adenosine deaminase 2): Sneddon syndrome (ORPHA:820, frequent)
- COL4A1 (collagen type IV alpha 1 chain): brain small vessel disease 1 with or without ocular anomalies (OMIM:175780, 6/10)
- MT-ND6 (mitochondrially encoded NADH dehydrogenase 6): MELAS (ORPHA:550, frequent); MELAS syndrome (OMIM:540000)
- PDGFB (platelet derived growth factor subunit B): Meningioma (ORPHA:2495, occasional)
- ENG (endoglin): Familial cerebral saccular aneurysm (ORPHA:231160, frequent)
- TREX1 (three prime repair exonuclease 1): retinal vasculopathy with cerebral leukoencephalopathy and systemic manifestations (OMIM:192315); Retinal vasculopathy with cerebral leukoencephalopathy and systemic manifestations (ORPHA:247691, occasional)
- ATP1A3 (ATPase Na+/K+ transporting subunit alpha 3): cerebellar ataxia-areflexia-pes cavus-optic atrophy-sensorineural hearing loss syndrome (OMIM:601338, 1/1)
- MT-TF (mitochondrially encoded tRNA phenylalanine): MELAS (ORPHA:550, frequent); MELAS syndrome (OMIM:540000)
- TLR4 (toll like receptor 4): Behçet disease (ORPHA:117, frequent)
- FGFR1 (fibroblast growth factor receptor 1): Encephalocraniocutaneous lipomatosis (ORPHA:2396, occasional)
- MT-TW (mitochondrially encoded tRNA tryptophan): MELAS (ORPHA:550, frequent); MELAS syndrome (OMIM:540000)
- MTHFR (methylenetetrahydrofolate reductase): Homocystinuria due to methylene tetrahydrofolate reductase deficiency (ORPHA:395, occasional)
- MT-TL1 (mitochondrially encoded tRNA leucine 1 (UUA/G)): MELAS (ORPHA:550, frequent); MELAS syndrome (OMIM:540000)
- MT-ND1 (mitochondrially encoded NADH dehydrogenase 1): MELAS (ORPHA:550, frequent); MELAS syndrome (OMIM:540000)
- RFC4 (replication factor C subunit 4): Morimoto-Ryu-Malicdan neuromuscular syndrome (OMIM:621010, 1/1)

Further genes annotated to more specific terms (2):
- HMGCL (3-hydroxy-3-methylglutaryl-CoA lyase)
- AFG2B (AAA ATPase AFG2B)
